Organism: Homo sapiens
Source: ChEA3 tissue library, cervix
Content: genes co-expressed with the factor in samples of this tissue

Co-expressed genes (300):
PCDHA6 SPHKAP CTSO MMP2 DCN VAT1L HEPH PLPP4 COL14A1 KCND2 PCDHGB7 LUM STON1 BRINP1 CNRIP1 WNT2 NLGN1 SNAP91 COL24A1 PAMR1 PCDHGB4 OLFML3 CTSK PTGFR CYBRD1
MAP1A CDO1 KCNK2 PRRX1 PCDHB3 SELENOP GNA14 PCDHGA12 RP11-798K23.5 RP11-703I16.3 DOK5 C1S SPON2 TCEAL7 CALD1 ANGPTL2 FAM131B RSPO1 HOXD12 TMEM200A CPXM1 PCDHGA3 ST8SIA2 FAM162B PCDHB5
TBC1D3E RNF144A FAP LRCH2 TMOD1 PTGDR TPST1 TMEM35A NIPAL2 SGIP1 TIMP2 EMILIN1 COL1A2 PCDHA7 PCDHGA11 METTL24 USP9YP21 CCDC178 XG LOC100421166 HFM1 PCDHA3 TCEAL2 DIXDC1 AKAP19
MTCL3 ABCA6 SFRP1 HOXD13 ZNF502 LRRN1 NDN NEFM C1R SNX9 CTHRC1 SERPINF1 ADAM33 RBM24 WT1 TMEM132D PCDHGB2 DCAF12L2 MAGEH1 EFEMP2 BCL2L10 SERPING1 GPC6 ATP5PBP5 RND3
CEMIP COL6A3 LL0XNC01-240C2.1 TMSB15A BEND6 LRFN5 HSPB6 CORO2B DPP4 FNDC4 PTN GNG8 PDZRN3 MDK GTF2IP4 MXRA8 ZNF454 TMEM204 H2BW2 RBMXP4 RXFP1 PCDHGA4 TMEM252 GPNMB PALLD
ACSS3 ISLR HYDIN2 PDGFRA KANK2 ZNF521 PKD2 RAB9B FGF7 FAM20A RP13-565O16.2 EDA2R FMOD STMN2 MAPK10 EPS8 C14orf132 SPOCK1 SLC40A1 NAP1L3 AMOT C8orf48 CNTNAP3P1 GPRASP2 MAGED4B
SLC2A10 PROS1 MIMS2 PAM CCL11 TENM4 HPSE2 PBXIP1 AEBP1 RAB23 CLIP3 C1QTNF5 THBS2 ADAMTS7 PDGFD PURG MAGED4 THY1 POMC TMEM215 ASTN1 PCDHA2 MFAP4 NR0B1 CXCL12
RET CDH13 LRRC17 ABCA9 PKIG MGP APPL2 MAN1A1 CDH11 RP11-578F21.10 ZEB1 HSPB2-C11orf52 COL6A2 LRRC66 FRZB CD248 CATSPERT SLC2A12 PTGES3P1 DPYSL3 NPR2 LIMS4 KRTAP1-5 PARVA CLIP2
LRRN4CL PCDHGA2 TMEFF1 GRIA3 PLAAT5 KCNT2 CYS1 LHFPL3 PNMA8B ITM2B LPAR1 CLIC4 MFGE8 MITF SRPX2 AGTR1 PWWP3B ANPEP SH3PXD2B PCDH18 HSPB2 XPNPEP2 HSD17B14 DIRC1 TMEM150C
RASL12 RP5-981L23.2 FIBIN FBLN1 SALL1 ALDH1A2 PCDHB7 COL6A1 KIDINS220 DACT1 FAM114A1 BEX4 POSTN GREM1 GSTA4 CTTNBP2 UBE2D3P3 KIAA1755 SSC5D MAP1B SERP2 ALDH1A1 GOLGA6L5P HMCN1 RSPO2
WBP1L MEGF10 SEMA3C PCDHA8 TRPA1 SPATA18 ADGRL4 ADCY8 TEK CLDN11 MAP6 PRR16 MICU3 SERINC1 SMPDL3A PCDHGB3 MYZAP PLXDC2 PRSS35 GSC BACE1 CASP12 RECK RFX8 SGCD
COL21A1 CAPN6 ARHGAP24 GAS2 ASAP3 TSPYL5 RP11-137N23.1 AXIN2 ZNF804A NFATC4 LOX CTSF HOXA13 MOXD1 AC026369.1 MAGEL2 SULF1 DNAI3 TCEAL5 IL33 NR2F2 CNTN4 PLEKHA4 ARMCX1 MRAS

Transcription factor: ZMAT4 (zinc finger matrin-type 4)
